Gene list: SNX27
Species: Homo sapiens
Database: Harmonizome dataset Pathway Commons Protein-Protein Interactions
Description: sorting nexin family member 27. This gene encodes a member of the sorting nexin family, a diverse group of cytoplasmic and membrane-associated proteins involved in endocytosis of plasma membrane receptors and protein trafficking through these compartments. All members of this protein family contain a phosphoinositide binding domain (PX domain). A highly similar protein in mouse is responsible for the specific recruitment of an isoform of serotonin 5-hydroxytryptamine 4 receptor into early endosomes, suggesting the analogous role for the human protein. [provided by RefSeq, Jul 2008] (NCBI Entrez Gene Database, 81609)
Link: http://www.ncbi.nlm.nih.gov/gene/81609
Set type: interacting protein
Association: protein-protein associations from low-throughput or high-throughput protein-protein interaction data
Measurement: association by data aggregation

Genes (516):
CISD2, FNBP1L, RAB1A, SEPTIN11, EXOC7, MCC, YWHAQ, RAC1, NCAPG, YWHAE, BCAP31, SCRIB, TBC1D4, USO1, ATP6V1E1, LAMP2, RAB9A, MAPK14, DOCK5, NCK2, RAB18, FLII, VPS36, COPB2, DIAPH1,
RAB3GAP2, SYK, SNX14, ANXA6, TRAPPC5, YWHAH, ARL15, DYNC1LI1, DGKZ, CALR, EXOC4, TGFBRAP1, EXOC1, AKT2, STX17, FASN, VTA1, GOLPH3, ARHGAP18, IST1, CDK5, RINT1, PTP4A1, WASH2P, ARL8B,
SDF4, ARHGEF10L, KLC1, PLEKHF2, CDC42SE2, OSBPL11, DMD, UTRN, HSPA8, GOLGA7, HSPA1B, STAT3, CDK1, TRAPPC4, WDFY1, VPS16, ATP6V0C, PPP2R2A, VPS33A, SMC1A, SH2D3A, PLIN3, ROCK1, EHD4, MPDZ,
EXOC2, RAB5A, BLOC1S2, OSBPL8, PRMT1, VAPA, TM9SF1, PSAP, RIN1, PNPLA3, IRF9, CLASP2, GTPBP1, VPS51, COG5, ARHGEF26, SFT2D2, MYOF, STAT1, MAP1S, ARHGAP17, CHP1, HIP1, PLA2G4A, STK38,
COG3, SELENBP1, TMED1, MAPK3, RPS6KA1, NEDD1, RMND1, EGFR, PTPN1, USP9X, JAK1, VAT1, GPRC5A, STK39, EPB41L2, STAT5A, MOB1B, ERGIC2, LSG1, SEC31A, AP2A2, RB1, PICK1, SCYL1, SCFD2,
TJP2, DOP1B, SEC61G, YIF1A, ARHGEF2, PLEK2, STX7, SH3BP1, WASHC4, CKAP5, EXOC5, ELMO3, CLN5, TXLNA, UNC93B1, RHOA, ECSIT, LAMTOR3, COG4, ATP6V1D, SMAD2, XPOT, RSU1, KLC4, SMC3,
RAP1A, SNX2, TAP1, GRTP1, EHD1, DYNC1I2, NCK1, ARCN1, SNX5, RAP2B, RHOG, AP3D1, ACAP2, VPS26A, MAPK13, YKT6, HAUS1, YWHAZ, SH3GLB1, ATP6V1C2, EXPH5, PHLDA2, HLCS, CSNK2A2, RALB,
EXOC8, SPC25, AP3S1, NUDC, PPM1B, CAD, ZFPL1, PIK3R4, SNX1, TTC19, XPO7, ARFRP1, CDK11A, RHEB, SYNJ2BP, STEAP3, AP3B1, PALS1, MCM2, SEPTIN7, VAPB, DDX1, RAP1GDS1, CLTA, MON2,
SNX6, SLC30A9, TBC1D9B, MVB12A, RPS6KA4, YWHAG, GNA11, ACSF2, TUBGCP2, OSBPL3, COPE, LIN7C, CALM1, PPP2CA, HSPA9, VAMP3, SNX9, DYNLL1, PTPN13, EXOC3, HIP1R, CDC42, GAPVD1, ARFGEF2, RAB21,
ANXA9, CDC42BPB, AP1S1, RBX1, PDS5A, SUGT1, SH3GLB2, FERMT1, SEC61B, SMC4, PCTP, VAC14, TBC1D1, VPS39, RDX, STAT6, NKIRAS2, NAPG, CTSA, GBA1, CAB39, DOCK1, RHOF, NEK6, KNTC1,
GDI2, SNX3, MAP2K3, NAGLU, SEPTIN10, HOOK1, ARHGEF1, RPS6KA5, EXOC6, PMF1, BIN1, RALA, GOSR2, RAB35, PRKAA1, SEL1L, WDR20, RHOT1, MVP, NCSTN, GNAQ, TRAPPC3, PTPN9, HAUS3, SNX15,
STARD7, RAB20, ABR, RABL2A, RBM15, FKBP5, LEMD3, CHMP6, NEU1, ATP6V1A, SNF8, SEPTIN8, VPS25, LRBA, PPP1CA, PTK2, VPS45, VPS11, SNAP23, PHLDA3, DLG1, ZWILCH, LANCL1, NF2, RAB8A,
RRAS, COPZ1, PPP5C, GOLT1B, NEK9, TELO2, SCAMP3, AP2A1, PRKAG1, AP3M1, VPS35, RUFY1, TTI1, DYNLRB1, WDR48, RIC8A, SEPTIN2, BLOC1S4, PSEN1, GOPC, ABCC4, TAOK1, SEC61A1, MAPKAPK2, GOSR1,
VRK1, TLN1, XPO4, STX12, PCYOX1, MAPK8, STX3, ABI1, PPT1, KIF5B, ARFGEF1, APPL2, PITPNM1, SH3GL2, ELAVL1, AP2M1, KLC2, SHD, RAB43, LRFN4, CDC23, CTNNAL1, PACSIN2, NRAS, ATP6V1H,
ARL5A, REPS1, PHLPP1, STXBP3, UBC, SEC22B, SCAMP1, USE1, CHEK1, KHDRBS1, SGK3, NIBAN2, ARF6, STX5, WASHC5, TAGLN2, RANBP1, PHLPP2, EPB41L5, ANKFY1, ARAP3, LAMP1, PTPN6, ERBIN, MYO6,
GBF1, USP46, PPP2CB, COPB1, WLS, PDS5B, SACM1L, RAB13, ATR, STXBP2, CUX1, TBC1D17, CASK, STX18, NHERF2, BAIAP2, TSG101, SNX8, STOML2, ERBB3, DNM1L, CLPB, DTNBP1, ITPK1, MAD2L1,
ARAF, VPS28, GOLPH3L, RAB2A, GM2A, RPS6KA3, MAP2K4, ATP6V1B2, HLA-B, STAM, TAP2, EZR, TRIM28, PIK3R1, PRKAB1, NAAA, RAB1B, STX4, HAX1, SNX12, PPP2R1A, PPP2R1B, ATG3, ANAPC7, URGCP,
FGD4, TBC1D10B, NHERF1, VPS52, ARHGAP8, TSC1, CIB1, ARHGAP1, TNFAIP8, SNX7, GOLIM4, AGK, RRAS2, RHOT2, SCARB2, ERLIN2, RAB25, CDC42BPG, PRKDC, SEPTIN9, NSF, KIF11, CSNK1D, CPLX1, SIGMAR1,
HTT, LYN, DUSP3, BLOC1S1, SNX4, PRKAR2A, GADD45GIP1, RAB7A, WDFY3, MAP2K2, SKP1, GALC, ZW10, TAOK3, VASP, ARL2, PDZD8, HGS, DGKQ, CDIPT, CLCN7, PITPNA, USP12, SCAMP2, ARL6IP1,
NF1, AP2B1, HOOK2, SCAMP4, STAT5B, DCTN2, TNK1, EPHB2, RANGAP1, VPS29, VPS37B, BNIP1, SNAP29, SMAD4, SNAPIN, SNX13, YWHAB, OSBP, RAB5B, TBC1D15, MAPK1, OXSR1, FIG4, USP1, SNX17,
ILK, MOSPD2, ADRM1, PGAM5, PLEKHA1, NAPA, VPS33B, MTOR, DYNC1LI2, GSK3B, VPS18, FGD3, PDCD4, ERGIC1, PTK2B, SNTB2
